# replication fork protection complex

Organism: Dictyostelium discoideum
Source: Gene Ontology annotations
Aspect: cellular component
Evidence codes: IBA biological aspect of ancestor

A heterotrimeric replication-pausing complex conserved in eukaryotes and associated with the replication fork; the complex stabilizes stalled replication forks and is thought to be involved in coordinating leading- and lagging-strand synthesis and in replication checkpoint signaling. Required for maximal fork speed both in vivo and in vitro.

Genes annotated directly (2):
- DDB_G0284731 (hypothetical protein): part of, IBA
- DDB_G0287103 (timeless family protein): part of, IBA

Identifier: GO:0031298
Synonyms: fork pausing complex; FPC
Parent terms: is a nuclear protein-containing complex; part of nuclear replication fork
